# PDR8 (Pdr8p)

Organism: Saccharomyces cerevisiae
Source: TFLink, small-scale evidence

Targets (1):
- PDR5 (ATP-binding cassette multidrug transporter PDR5): reverse transcription pcr [Yeastract]; PMID 25487302, 24170807
